GO term: mRNA capping enzyme complex
Species: Saccharomyces cerevisiae S288C
Database: Gene Ontology annotations
Description: A protein complex that consists of an RNA 5' triphosphatase and a guanyl transferase (Cet1p and Ceg1p in S. cerevisiae; Pct1 and Ceg1 in S. pombe) and is involved in mRNA capping.
Identifier: GO:0031533
Parent terms: is a nuclear protein-containing complex
Aspect: cellular component
Evidence codes: IEA electronic annotation; IGI genetic interaction; IPI physical interaction

Genes annotated directly (2):
- CEG1 (mRNA guanylyltransferase): part of, IPI PMID:20159466; IGI with CET1 PMID:9710603; IPI with CET1 PMID:9710603; IEA
- CET1 (polynucleotide 5'-phosphatase): part of, IPI PMID:20159466; IGI with CEG1 PMID:9710603; IPI with CEG1 PMID:9710603
